Organism: Rattus norvegicus
Source: miEAA, GO Annotations indirect mature

microRNAs (1):
- rno-miR-101a-3p

microRNA set: negative regulation of fatty acid oxidation (GO:0046322)
